Organism: Homo sapiens
Source: Enrichr library Jensen TISSUES
Set type: genes or proteins expressed in a tissue or cell type
Resource: http://tissues.jensenlab.org/

Genes (87):
- IL4 (interleukin 4)
- IL6 (interleukin 6)
- CST3 (cystatin C)
- PKHD1 (PKHD1 ciliary IPT domain containing fibrocystin/polyductin)
- CRP (C-reactive protein)
- IL2 (interleukin 2)
- UGT1A1 (UDP glucuronosyltransferase family 1 member A1)
- SFTPB (surfactant protein B)
- IGF2 (insulin like growth factor 2)
- XK (X-linked Kx blood group antigen, Kell and VPS13A binding protein)
- HBD (hemoglobin subunit delta)
- PKM (pyruvate kinase M1/2)
- FOXE1 (forkhead box E1)
- CSF3 (colony stimulating factor 3)
- CPVL (carboxypeptidase vitellogenic like)
- SSB (small RNA binding exonuclease protection factor La)
- B2M (beta-2-microglobulin)
- GJB2 (gap junction protein beta 2)
- IGFBP1 (insulin like growth factor binding protein 1)
- TTN (titin)
- ALB (albumin)
- LEP (leptin)
- AFP (alpha fetoprotein)
- RHD (Rh blood group D antigen)
- PTH (parathyroid hormone)
- IGF1 (insulin like growth factor 1)
- IFNG (interferon gamma)
- LCN2 (lipocalin 2)
- FBXL4 (F-box and leucine rich repeat protein 4)
- INPP5J (inositol polyphosphate-5-phosphatase J)
- IL10 (interleukin 10)
- BCKDHB (branched chain keto acid dehydrogenase E1 subunit beta)
- TRIM21 (tripartite motif containing 21)
- SLC22A4 (solute carrier family 22 member 4)
- SAMHD1 (SAM and HD domain containing deoxynucleoside triphosphate triphosphohydrolase 1)
- ENO2 (enolase 2)
- FCGR1A (Fc gamma receptor Ia)
- FCN2 (ficolin 2)
- ABCA3 (ATP binding cassette subfamily A member 3)
- OXT (oxytocin/neurophysin I prepropeptide)
- PRL (prolactin)
- ABCA12 (ATP binding cassette subfamily A member 12)
- GCG (glucagon)
- PNLIP (pancreatic lipase)
- F2 (coagulation factor II, thrombin)
- SST (somatostatin)
- IL1B (interleukin 1 beta)
- NBAS (NBAS subunit of NRZ tethering complex)
- RTEL1 (regulator of telomere elongation helicase 1)
- ADIPOQ (adiponectin, C1Q and collagen domain containing)
- ITGAM (integrin subunit alpha M)
- ACADM (acyl-CoA dehydrogenase medium chain)
- UGT1A6 (UDP glucuronosyltransferase family 1 member A6)
- AKR1C1 (aldo-keto reductase family 1 member C1)
- TEF (TEF transcription factor, PAR bZIP family member)
- POMC (proopiomelanocortin)
- SLC25A13 (solute carrier family 25 member 13)
- EPO (erythropoietin)
- RHCE (Rh blood group CcEe antigens)
- NKX2-6 (NK2 homeobox 6)
- SLC4A1 (solute carrier family 4 member 1 (Diego blood group))
- RTEL1-TNFRSF6B (RTEL1-TNFRSF6B readthrough (NMD candidate))
- TNNI3 (troponin I3, cardiac type)
- CXCL8 (C-X-C motif chemokine ligand 8)
- GLS2 (glutaminase 2)
- PAPPA (pappalysin 1)
- CD79A (CD79a molecule)
- CD40LG (CD40 ligand)
- SERPINH1 (serpin family H member 1)
- REN (renin)
- ABCC8 (ATP binding cassette subfamily C member 8)
- F7 (coagulation factor VII)
- F3 (coagulation factor III, tissue factor)
- FCGRT (Fc gamma receptor and transporter)
- INS (insulin)
- THPO (thrombopoietin)
- TNF (tumor necrosis factor)
- MTHFR (methylenetetrahydrofolate reductase)
- KCNJ11 (potassium inwardly rectifying channel subfamily J member 11)
- SERPINC1 (serpin family C member 1)
- NODAL (nodal growth differentiation factor)
- IGFBP3 (insulin like growth factor binding protein 3)
- SUMF2 (sulfatase modifying factor 2)
- TLR4 (toll like receptor 4)
- CD8A (CD8 subunit alpha)
- PGF (placental growth factor)
- SCO2 (synthesis of cytochrome C oxidase 2)

Gene set: Neonate
